RNA NAD+-cap (NAD+-forming) hydrolase activity
Caenorhabditis elegans, Gene Ontology annotations

Catalysis of the reaction: a 5'-end NAD+-phospho-ribonucleoside in mRNA + H2O = a 5'-end phospho-ribonucleoside in mRNA + H+ + NAD+.

Identifier: GO:0110152
Synonyms: RNA NAD-cap (NAD-forming) hydrolase activity
Parent terms: is a hydrolase activity, acting on acid anhydrides, in phosphorus-containing anhydrides; is a catalytic activity, acting on RNA
Aspect: molecular function
Evidence codes: IEA electronic annotation; ISS sequence or structural similarity

Genes annotated directly (1):
- dom-3 (Decapping nuclease dom-3): enables, ISS; IEA
